Organism: Homo sapiens
Source: ChEA3 tissue library, all tissues
Content: genes co-expressed with the factor in samples of this tissue

Co-expressed genes (300):
KCNE1, RP1-296G17.3, LINC02572, RP11-794P6.2, NIPA1, FAM221A, ORC4, COPS8P2, SPIRE2, SPINK8, BTBD6P1, SLITRK2, AC073464.11, ZC3H10, CYB5R2, EEF1DP5, HAMP, AC012454.4, ATE1OSP, ANKRD20A8P, LXN, PHAX, RP4-800M22.2, CCDC39, FFAR4,
ANKIB1, GLYATL1P4, TOR1AIP2, RPS26P21, PARD6G, DYNLT5, XRN1, WHAMM, PDE12, GOLGB1, VPS13C, ZNF621, CCPG1, SBF2, HAPSTR1, CTD-2521M24.13, ASPA, ARMC10, MPV17L, CLEC1A, TTLL9, CTB-167G5.6, PDXDC2P, MED23, ROCK1,
EEF1AKMT3, UBA6, TUT7, RGPD6, GOLGA4, RGPD5, UBE2V2P3, SPINK9, CERT1, NIPBL, RP11-248C1.3, ZC3H4, GCC2, IFT38, AAMDC, ZC3H6, HOOK3, FAM91A1, TMEM263, SMC5, YTHDF3, CFAP91, CYTIP, CEP89, JMJD1C,
AFF4, CDKL5, TMPRSS3, EEA1, AKAP13, MRLN, PHC3, NPHP1, NEDD9, TBC1D12, AC098831.4, N4BP2L2, RELL1, PCM1, GK5, CYLD, CCDC186, NPM1P11, XXBAC-BCX105G6.12, PPP1R2, MAP3K2, HOATZ, ARID1B, SLC35F5, AP000769.1,
SEC22B, MED13L, RP11-437B10.1, RP11-43F13.1, STK4, DNAJC10, DRC12, PBRM1, L2HGDH, TLR3, USP8, ANKRD66, NBPF9, AC009120.3, ZNF555, GNB5, TRAV2, TAOK1, WASHC4, PDXDC1, CSNK1G1, PPP1R42, PAG1, TP53INP1, POLR1HASP,
RIMKLBP1, UBR2, MORN3, ANKRD36, ANKRD12, ARHGAP5, USP15, TET2, PTENP1, SLC30A5, MTND5P2, CTD-2102P23.1, FYTTD1, TMEM232, EPS15, CEP350, FSCN1P1, SCAMP1, MTND6P18, LONP2, PCF11, OR7E26P, CDC42EP3, BMS1P7, SLC39A10,
SANBR, TAX1BP1, RNF13, CFLAR, POLK, AKAP14, CCDC144BP, FAM13B, PALMD, NFAT5, ATM, SCAF11, CCDC200, SKIC3, LRRC36, AC108938.5, ZNF518A, BRD10, SLK, IMPA1, CACNB2, USF3, UTRN, SGMS2, SRPRB,
SPINK13, CPEB4, CCDC149, BIRC6, NR3C1, CTC-232P5.4, SPTY2D1, ARF4, DZANK1, IGKJ3, THUMPD1, HIVEP1, SLMAP, SEC31A, MORC3, ECD, TASOR, ELL2, SAR1B, ZNF674, TPTE2P2, UBR5, AHR, LCLAT1, VPS11,
BLTP1, RLF, SAR1A, HES1, CTD-2313N18.7, DNAJB14, CD46, EDEM3, ERBIN, SOS2, DICER1, MYCBP2, KAT6A, CHD2, AP4S1, GEMIN6, POLN, SCAND2P, ZNF841, IGKV1-39, CHD1, ARFGAP3, CREM, POLI, CARF,
SMG1P1, RP1-217P22.2, SLC12A6, ZC3HAV1, VDAC1P11, C2orf81, UBXN4, AC005154.7, NUTM1, ZNF556, PMS2, ALG5, CD46P1, TMEM170A, RPS6KA5, AC009506.2, ZNF180, KDM5A, ZCCHC7, RP11-206L10.8, DNAJC3, BRAF, SREK1, RP11-343C2.9, RSPH3,
HLA-DQB2, TRIP11, SAMD9, ELF2, CPD, CICP27, RB1CC1, NPAP1, DCP1A, SMCHD1, SFT2D2, LINS1, SPG11, HERPUD1, RNF103, RAD51D, HSD17B2, PRKAA1, ATR, RP5-937E21.8, RANBP2, SETP9, ATP5PBP7, SMG1P4, DNAI1,
SMG1, NSFP1, NEK1, UFL1, NCMAP, GABPB2, KIF27, MBNL1, RP11-466F5.6, PTEN, LRCH3, ART4, ASTE1, PPFIBP1, REL, CNTNAP3, SMARCA2, TMEM61, CNOT6L, TMOD3, YPEL5, PIKFYVE, ODF2L, PCNX1, LYST

Transcription factor: TMF1 (TATA element modulatory factor 1)
